GO term: tRNA dihydrouridine synthase activity
Species: Caenorhabditis elegans
Database: Gene Ontology annotations
Description: Catalysis of the reaction: a 5,6-dihydrouridine in tRNA + NAD(P)+ = a uridine in tRNA + H+ + NAD(P)H.
Identifier: GO:0017150
Parent terms: is a RNA dihydrouridine synthase activity; is a catalytic activity, acting on a tRNA
Child terms with annotated genes: tRNA-dihydrouridine47 synthase activity (1)
Aspect: molecular function
Evidence codes: IBA biological aspect of ancestor; IEA electronic annotation

Genes annotated directly: enables, IEA; IBA (4):
C45G9.2, dus-2, F36A2.2, Y37E11B.5
